Organism: Homo sapiens
Source: Harmonizome dataset GO Biological Process Annotations 2015
Set type: biological process

Genes (682):
UBE3A, RC3H1, TRIM56, CDC20, PCNP, SENP6, ARIH1, FEM1C, RNF138, RNF169, RNF2, RNF175, AREL1, RNF34, MARCHF8, PELI3, SIAH2, LRRC41, TRIML2, OTUB2, TRIM23, SMURF1, MARCHF10, PSMD7, CDC23,
MYLIP, SKP2, MALT1, SPSB2, PSMB6, FBXO11, CBLB, CCNB1IP1, DCAF4, KLHL7, RNF43, TNKS2, RNF40, MARCHF3, USP13, UCHL1, NEDD8, NAE1, SOCS4, RNF13, PDZRN4, USP30, USP5, RNF38, USP46,
AKTIP, USP36, TRIM3, PSMB4, UBR1, PSMD9, USP29, USP9X, SPOPL, CRBN, PSMD8, UVSSA, CDC16, SUPT3H, UBE2G1, TRIM28, PPIL2, ERCC8, UBE2F, USP17L19, USP17L12, ANAPC10, TRIM69, SOCS7, RNF141,
CBLL1, KLHL21, FANCL, USP7, COPS7A, STUB1, RNF185, TNFAIP1, TRAIP, USP32, RANBP2, SOCS6, BIRC8, TOPORS, MKRN1, RNF8, USP11, RNF115, RBBP6, SUMO2, RLIM, TRIM11, SIRT1, ASB7, TRIM40,
RNF14, SPSB4, OTUD5, FANCF, COPS4, FEM1A, CBLL2, ANAPC4, CCNF, TRIM36, FBXO2, UBE2QL1, CUL4B, CBLC, COP1, TRIM33, IRAK1, UBE2U, USP17L18, URM1, USP17L17, DCAF5, CDC26, PSMB5, CTR9,
PAF1, USP17L22, USP31, UBE2K, NFE2L2, SPSB1, RNF182, SUMO1, PSMD12, AKT1, PSME4, MARCHF5, COPS5, MOCS3, TRAF5, SOCS2, DTX1, BFAR, ZRANB1, PIAS4, RNF168, DCAF1, NEUROD2, RC3H2, OTUD7A,
WDR48, SIAH1, UIMC1, ZBTB16, RNF126, NUB1, E4F1, PSMB11, RAD18, FEM1B, MIB1, RABGEF1, ENY2, RNF11, UBE2E1, TRIM13, TULP4, RNF121, KLHL15, TRIM2, FBXW8, TRIML1, KLHL10, TRAF4, DTX3L,
FBXO40, ARRB1, FBXW5, USP44, FBXL2, PRKCQ, ASB14, RNF25, UCHL5, RBCK1, UBR5, UBAC1, GPS1, DCAF13, PELI1, USP40, BARD1, UBE2R2, PSMB1, CNOT4, PSMB9, TRIM21, HERC6, FBXL15, DTL,
RNF41, BLMH, TAF10, G2E3, USP21, ATXN3L, CUL3, USP12, ASB9, MARCHF11, PSMB10, KLHL22, ASXL1, CDC73, RFFL, UBA1, DCAF16, KLHL2, WWTR1, USP1, TRAF6, USP17L20, PSMD5, NSMCE2, ATXN3,
UBE2J1, TOR1A, PHC1, NEURL3, PSMC2, UBE2H, HDAC6, DDRGK1, KEAP1, ZNRF3, FBXO43, TRIM58, PSMB7, RNF216, KLHL9, USP38, UBC, FBXO32, EYA1, UBE2G2, ATXN7, RNF170, LMO7, PSMA2, RAB40AL,
HECTD3, HERC3, AXIN1, USP8, MARCHF2, TRIM17, ASB6, SHARPIN, WDTC1, FBXL12, UBE2Q2, USP17L21, CUL5, USP18, PSMA7, USP34, USP16, RUSC1, WSB2, SYVN1, PSME3, PCGF2, OTUD3, SOCS3, RAB40C,
ELOB, PSMC3, HACE1, RYBP, UBR3, ZC3HC1, ZSWIM2, RNF111, TRIM31, USP17L11, ANAPC11, NAIP, PSMD13, HECTD1, UBE3C, SUZ12, RAB40A, PSMC5, PSME2, HERC2, UBE2L6, SOCS5, CDK5RAP3, UBE2NL, KLHL12,
BIRC3, BRAP, USP47, SPSB3, CBFB, MARCHF6, BCL2, RNF125, FBXL7, LNX1, SMURF2, PSMD1, FBXO10, RNF144A, UBD, MARCHF7, RNF135, UBB, IFIH1, USPL1, AMFR, PSMB2, CISH, DCAF15, UFC1,
UBA7, CUL9, TRIM68, NLRC4, KLHL41, OTUD7B, XIAP, FBXL14, KLHL8, UNKL, TRIM37, KCTD11, ATG3, PSMC4, RNF213, SOCS1, RNF10, USP48, BRCC3, OTUB1, PELI2, USP28, FBXO9, TRIM24, ASB13,
TRAF3, UBE2S, UFM1, KLHL3, ANAPC7, UBA2, MUL1, USP45, ASB17, STAMBP, LRR1, RNF181, TRIP12, RNF128, USP33, CDC34, TNKS, DCAF11, PIAS3, MED8, UBE2W, UBOX5, RNF4, UBE2V2, USP42,
USP15, NPEPPS, UBE3B, BTBD1, UBE2D2, RNF151, FBXL21P, RNF212, DTX4, CDC27, ZER1, HECTD2, ANAPC1, RNF139, RNF19B, PSMD10, ANAPC13, DTX3, CUL4A, RNF144B, UBE2L3, SKP1, RNF6, DCAF8, UBA52,
UBE2D4, UBE2D3, USP4, FBXO21, UBE2N, TRRAP, DCAF7, FBXO31, FBXO45, USP37, UBE2O, CAND2, SASH1, UBE3D, USP35, FBXO30, BAP1, ITCH, SENP8, EIF3F, TRIM27, FBXW2, TRIM62, UBE2M, COPS8,
BABAM1, UBE4A, PSMD2, COPS7B, WAC, ATG7, YOD1, ASB18, NEURL2, FBXW7, UBR2, RNF5, LRSAM1, DCAF10, PSMB8, LEO1, BIRC5, PSME1, MYCBP2, BIRC6, ZNRF2, USP26, ASB15, CUL2, RNF220,
USP14, PSMA5, PLK1, SENP1, FBXO22, ARRB2, PDZRN3, ATXN7L3, TRIM38, KDM2B, BCOR, PSMA8, UFL1, ANAPC16, FBXO3, GAN, USP17L2, USP17L5, TRIM22, USP3, KCTD13, HERC1, UBE2T, SPOP, UBE2C,
DDB2, RNF130, PSMA3, DCAF12, UBA3, USP2, ZFP91, ENC1, RNF19A, CBL, UBE2B, RCHY1, MKRN2, SENP2, TNFAIP3, KCTD10, WDSUB1, FBXO24, VHL, KLHL36, SHPRH, JOSD2, ASB11, ANAPC2, HERC4,
UBE2E3, NEDD4, ASB5, TRPC4AP, KLHL20, RPS27A, TRIM32, USP49, UBA6, OS9, ARIH2, FBXO25, NEURL1B, HLTF, WWP1, USP10, UBR7, FAM76B, MDM2, TRIM25, TRIM39, USP9Y, RNF208, BCL11A, CBX8,
WSB1, SH3RF1, PSMD3, SENP5, FBXO33, SAE1, USP6, ASB2, USP25, UBE4B, TRIM9, TRIM4, DDB1, RFWD3, CBX4, RNF114, PIAS2, PSMA4, UHRF2, PCGF1, PSMA6, DCAF17, ASB8, CYLD, FBXL22,
UBA5, COPS2, VCP, COPS3, FBXO7, OTUD6A, ATG10, PRPF19, MARCHF9, UBE2Q1, KLHL13, FBXO6, ZNRF1, SUMO4, CDCA3, KLHL42, RNF152, BIRC7, PRKN, EGR2, PINK1, TRIM5, USP17L10, PJA2, HERC5,
MARCHF1, ANAPC5, RNF133, ASB16, FBXL6, NEDD4L, CUL7, NSMCE1, WWP2, UBE2I, TSPAN17, ASB10, HUWE1, BTRC, PSMF1, DZIP3, SUMO3, UBE2A, PSMC1, RNF31, MID2, HECW1, PSMD11, PSMA1, TMEM129,
TRIM8, KLHL25, CTU2, RNF217, UBR4, USP51, BIRC2, USP22, KAT2A, RNF187, KLHL17, PDZD4, KBTBD13, VCPIP1, FZR1, TRAF2, CAND1, RAB40B, UBE2J2, PIAS1, UHRF1, FBXL3, RNF146, OTUD4, NEURL1,
TRIM71, CUL1, RNF167, TRIM63, OTUD1, CHFR, MKRN3, UBE2Z, RNF180, MYSM1, USP17L13, PSMD4, ASB1, BRCA1, TRPM4, PSMD6, SH3RF2, RNF123, DTX2, MGRN1, RBX1, PSMD14, TTC3, MARCHF4, PAX6,
FBXW11, RNF20, LTN1, PJA1, RING1, NHLRC1, MIB2, CTU1, FBXO4, RNF103, DCAF6, HECW2, USP43, RNF149, RNF7, UBE2D1, PSMB3, USP19, RAG1, FBXL5, PSMC6, COPS6, ASB4, USP20, OTULIN,
ASB12, TRAF7, TRIM41, LNPEP, UBE2E2, TPP2, USP24

Gene list: protein modification by small protein conjugation or removal
A protein modification process in which one or more groups of a small protein, such as ubiquitin or a ubiquitin-like protein, are covalently attached to or removed from a target protein. (Gene Ontology, GO_0070647)
Link: http://amigo.geneontology.org/amigo/term/GO:0070647
